Organism: Mus musculus
Source: Mouse Genome Informatics, Mammalian Phenotype annotations of single-gene genotypes

Genes whose perturbation gives this phenotype (36):
- Anp32b (acidic nuclear phosphoprotein 32 family member B): Anp32b<tm1Mak>/Anp32b<tm1Mak> PMID:21636789
- Arhgap1 (Rho GTPase activating protein 1): Arhgap1<tm1Yizh>/Arhgap1<tm1Yizh> PMID:17227869
- Atr (ataxia telangiectasia and Rad3 related): Atr<tm1Ofc>/Atr<tm1Ofc> PMID:19620979
- Bmal1 (basic helix-loop-helix ARNT like 1): Bmal1<tm1Bra>/Bmal1<tm1Bra> PMID:16847346
- Bub1b (BUB1B, mitotic checkpoint serine/threonine kinase): Bub1b<tm2.1Jvd>/Bub1b<+> PMID:23300461; Bub1b<tm1Jvd>/Bub1b<tm3.1Jvd> PMID:31738183; Bub1b<tm1Jvd>/Bub1b<tm1Jvd> PMID:31738183
- Cdc14b (CDC14 cell division cycle 14B): Cdc14b<tm1.2Pzg>/Cdc14b<tm1.2Pzg> PMID:21262768
- Cisd2 (CDGSH iron sulfur domain 2): Cisd2<tm1Tfts>/Cisd2<tm1Tfts> PMID:19451219
- Efemp1 (epidermal growth factor-containing fibulin-like extracellular matrix protein 1): Efemp1<tm2Lmar>/Efemp1<tm2Lmar> PMID:17872905
- Ercc1 (excision repair cross-complementing rodent repair deficiency, complementation group 1): Ercc1<tm1Jhjh>/Ercc1<tm1Jhjh> PMID:17183314
- Ercc2 (excision repair cross-complementing rodent repair deficiency, complementation group 2): Ercc2<tm2(ERCC2)Jhjh>/Ercc2<tm2(ERCC2)Jhjh> PMID:11950998
- Fshr (follicle stimulating hormone receptor): Fshr<tm1Saco>/Fshr<+> PMID:11089565; Fshr<tm1Saco>/Fshr<+> PMID:14502087
- Hat1 (histone aminotransferase 1): Hat1<tm1.1Mrpa>/Hat1<+> PMID:31290578
- Hells (helicase, lymphoid specific): Hells<tm1Rarc>/Hells<tm1Rarc> PMID:15105378
- Kl (klotho): Kl<kl>/Kl<kl> PMID:9363890; Kl<tm2Yin>/Kl<tm2Yin> PMID:15037532
- Lmna (lamin A): Lmna<tm2Stw>/Lmna<tm2Stw> PMID:12748643; Lmna<Dhe>/Lmna<+> PMID:20376364; Lmna<tm1.1Otin>/Lmna<tm1.1Otin> PMID:22030750; 1 more
- Lncpint (long non-protein coding RNA, Trp53 induced transcript): Lncpint<tm1Vlcg>/Lncpint<tm1Vlcg> PMID:25909911
- Norad (non-coding RNA activated by DNA damage): Norad<em1Cyang>/Norad<em1Cyang> PMID:35304463
- Ntmt1 (N-terminal Xaa-Pro-Lys N-methyltransferase 1): Ntmt1<tm1(NCOM)Mfgc>/Ntmt1<tm1(NCOM)Mfgc> PMID:25843235
- Polg (polymerase (DNA directed), gamma): Polg<tm1Prol>/Polg<tm1Prol> PMID:16020738
- Pthlh (parathyroid hormone-like peptide): Pthlh<tm2Ack>/Pthlh<tm2Ack> PMID:19091948
- Rassf9 (Ras association (RalGDS/AF-6) domain family (N-terminal) member 9): Rassf9<Tg(PDLIM7*)2Cml>/Rassf9<Tg(PDLIM7*)2Cml> PMID:21445300
- Rbm38 (RNA binding motif protein 38): Rbm38<tm1.1Xch>/Rbm38<tm1.1Xch> PMID:25512531
- Rps9 (ribosomal protein S9): Rps9<tm1.1Geno>/Rps9<tm1.1Geno> PMID:35235349
- Sirt6 (sirtuin 6): Sirt6<tm2.1Cxd>/Sirt6<tm2.1Cxd> PMID:20847051; Sirt6<tm2.2Cxd>/Sirt6<tm2.2Cxd> PMID:20847051
- Sirt7 (sirtuin 7): Sirt7<tm1Evbo>/Sirt7<tm1Evbo> PMID:18239138
- Sprtn (SprT-like N-terminal domain): Sprtn<tm1Yjm>/Sprtn<tm1Yjm> PMID:25501849
- Sqstm1 (sequestosome 1): Sqstm1<tm1Hwl>/Sqstm1<tm1Hwl> PMID:22222206
- Stag1 (STAG1 cohesin complex component): Stag1<Gt(P099A04)Wrst>/Stag1<+> PMID:22415365
- Taco1 (translational activator of mitochondrially encoded cytochrome c oxidase I): Taco1<m1Anu>/Taco1<m1Anu> PMID:27319982
- Terc (telomerase RNA component): Terc<tm1Rdp>/Terc<tm1Rdp> PMID:17360455
- Timm23 (translocase of inner mitochondrial membrane 23): Timm23<Gt(W023C08)Wrst>/Timm23<+> PMID:19111522
- Tpp2 (tripeptidyl peptidase II): Tpp2<tm1.1Gnie>/Tpp2<tm1.1Gnie> PMID:18362329
- Trp53 (transformation related protein 53): Trp53<tm1Ldo>/Trp53<+> PMID:11780111; Trp53<tm1Brd>/Trp53<tm8Xu> PMID:20818388
- Trp63 (transformation related protein 63): Trp63<tm2Brd>/Trp63<+> PMID:16107615; Trp63<tm1.1Elrf>/Trp63<tm1.1Elrf> PMID:19570515; Trp63<tm1Fmc>/Trp63<+> PMID:15837625
- Tusc2 (tumor suppressor 2, mitochondrial calcium regulator): Tusc2<tm1Avi>/Tusc2<tm1Avi> PMID:28351997
- Zmpste24 (zinc metallopeptidase, STE24): Zmpste24<tm1Otin>/Zmpste24<tm1Otin> PMID:20805469

Further genes annotated to more specific terms (35):
- Zfp296 (zinc finger protein 296)
- Nhlh2 (nescient helix loop helix 2)
- Csnk1g2 (casein kinase 1, gamma 2)
- Fst (follistatin)
- Sftpc (surfactant associated protein C)
- Kitl (kit ligand)
- Gclm (glutamate-cysteine ligase, modifier subunit)
- Nos3 (nitric oxide synthase 3, endothelial cell)
- Cd59b (CD59b antigen)
- Per2 (period circadian clock 2)
- Vrk1 (vaccinia related kinase 1)
- Il33 (interleukin 33)
- Pcsk6 (proprotein convertase subtilisin/kexin type 6)
- Cyp17a1 (cytochrome P450, family 17, subfamily a, polypeptide 1)
- Kif18a (kinesin family member 18A)
- Spo11 (SPO11 initiator of meiotic double stranded breaks)
- Lhx8 (LIM homeobox protein 8)
- Cpeb3 (cytoplasmic polyadenylation element binding protein 3)
- Per1 (period circadian clock 1)
- Top3b (topoisomerase (DNA) III beta)
- Taf4b (TATA-box binding protein associated factor 4b)
- Pfdn5 (prefoldin 5)
- Foxo3 (forkhead box O3)
- t (t-complex)
- Ct55 (cancer/testis antigen 55)
- Nxf2 (nuclear RNA export factor 2)
- Cyp7b1 (cytochrome P450, family 7, subfamily b, polypeptide 1)
- Sycp2l (synaptonemal complex protein 2-like)
- Ezhip (EZH inhibitory protein)
- Fanca (Fanconi anemia, complementation group A)
- Mcm9 (minichromosome maintenance 9 homologous recombination repair factor)
- Magel2 (MAGE family member L2)
- Nfe2l2 (nuclear factor, erythroid derived 2, like 2)
- Ankrd31 (ankyrin repeat domain 31)
- Tmco1 (transmembrane and coiled-coil domains 1)

Phenotype: premature aging
earlier than normal occurrence of the normal signs of aging
Identifier: MP:0003786
Synonyms: premature ageing
Parent terms: is a mortality/aging
Child terms with annotated genes: early reproductive senescence (36)
